Phenotype: embryonic frontal ganglion
Species: Drosophila melanogaster
Database: FlyBase phenotype annotations (phenotypic class, or the anatomical structure affected)
Description: A small paired ganglion of the embryonic stomatogastric nervous system attached to the anterior surface of the brain. It consists of approximately 25-30 neurons that form a U-shaped ganglion wedged between the anterior aspect of the brain hemispheres and the dorsal pharynx. The somata of the neurons surround a sparse neuropil domain and are enclosed in a glial sheath. Lateral projections from these neurons form the frontal connective. Medial projections that turn anteriorly on reaching the midline form the frontal nerve. Medial projections that turn posteriorly on reaching the midline form the recurrent nerve.
Identifier: FBbt:00005668
Parent terms: is a frontal ganglion; is a anterior ectoderm derivative; part of embryonic stomatogastric nervous system

Genes whose perturbation gives this phenotype (4):
- Ret (Ret oncogene): Ret<LM3> PMID:29361562; Ret<LM1> PMID:29361562; Ret<LM2> PMID:29361562
- Pink1 (PTEN-induced putative kinase 1): Pink1<5> PMID:29361562
- wg (wingless): wg<unspecified> PMID:9518523
- Gfrl (Glial cell line-derived neurotrophic family receptor-like): Gfrl<del> PMID:29361562
